Renal salt wasting
Homo sapiens, Enrichr library DisGeNET

Set type: genes associated with a disease
Resource: https://www.disgenet.org

Genes (18):
BSND, CLCNKA, CLCNKB, CYP11A1, CYP11B1, CYP11B2, CYP21A2, HSD3B2, KCNJ1, KCNJ10, MUC1, NR0B1, SARS2, SCNN1A, SCNN1B, SCNN1G, SLC12A1, STAR
